# L-ascorbic acid biosynthetic process

Organism: Canis lupus familiaris
Source: Gene Ontology annotations
Aspect: biological process
Evidence codes: IBA biological aspect of ancestor; IEA electronic annotation

The chemical reactions and pathways resulting in the formation of L-ascorbic acid; L-ascorbic acid ionizes to give L-ascorbate, (2R)-2-[(1S)-1,2-dihydroxyethyl]-4-hydroxy-5-oxo-2,5-dihydrofuran-3-olate, which is required as a cofactor in the oxidation of prolyl residues to hydroxyprolyl, and other reactions.

Genes annotated directly (2):
- GULO (gulonolactone (L-) oxidase): involved in, IBA; IEA
- RGN (regucalcin): involved in, IEA

Identifier: GO:0019853
Synonyms: ascorbate biosynthesis; ascorbate biosynthetic process; L-ascorbic acid anabolism; L-ascorbic acid biosynthesis; L-ascorbic acid formation; L-ascorbic acid synthesis
Parent terms: is a L-ascorbic acid metabolic process; is a water-soluble vitamin biosynthetic process; is a monosaccharide biosynthetic process; is a carboxylic acid biosynthetic process; is a lactone biosynthetic process
